Organism: Rattus norvegicus
Source: Alliance of Genome Resources disease annotations
Evidence codes: IEA electronic annotation

Associated genes (1):
- Pth1r (parathyroid hormone 1 receptor): implicated via orthology, IEA based on PTH1R (Hsa)

Disease: Jansen's metaphyseal chondrodysplasia
A metaphyseal dysplasia that has material basis in mutation in PTH receptor which results in short-limbed dwarfism.
Identifier: DOID:0080020
Synonyms: Jansen disease; Jansen metaphyseal chondrodysplasia; Jansen metaphyseal dysostosis; Jansen type metaphyseal chondrodysplasia; metaphyseal chondrodysplasia Murk Jansen type
Parent terms: is a autosomal dominant disease; is a metaphyseal dysplasia
